microRNA set: NONHSAG018460
Species: Homo sapiens
Database: miEAA, NPInter precursor

microRNAs (3):
hsa-mir-107, hsa-mir-24-1, hsa-mir-6766
